Set: ectodomain
Species: Homo sapiens
Database: Harmonizome dataset GeneRIF Biological Term Annotations
Set type: biological term
Association: gene-biological term associations from literature-supported statements describing functions of genes
Measurement: association by literature curation

Genes (166):
CD2, DAG1, MMP9, MUC16, DLL1, FJX1, JAG2, TNFSF18, INSRR, TFRC, RSPO1, CD63, CSPG4, LEPR, JUP, TIMD4, BDNF, ITGAM, LHCGR, NCSTN, LRP6, FSHR, IL33, ADAM17, LRIG1,
TACSTD2, JAG1, RXFP2, GNGT1, VIPR1, GNB1, IL6ST, F2R, MAPK14, ST14, DKK1, GABBR1, PKD1, CXADR, ADAM33, CDH23, SLAMF6, CD3E, F3, TIE1, TNFRSF21, NOTCH3, CD44, CALM1, TLR8,
BACE1, TREM1, COL17A1, ACE, F2RL1, TLR3, FYN, TNF, HAVCR1, ITGB3, SLC3A2, EGF, FCER2, PODXL, ADAM28, ADAM12, TMPRSS6, LDLR, NTF3, ITGB1, FAT1, MMP1, RECK, LINGO1, SPINT1,
PRKCD, INSR, CADM1, NECTIN1, SHC1, PTPRN, FOLH1, TNFRSF14, SDC1, TFR2, COL13A1, HHIP, TYR, TIMP3, AREG, EGFR, SORT1, FSHB, CGA, APBB1, LRP1, NCR3, DSG1, P2RX1, VIP,
TLR9, MAPK8IP1, TEK, CD163, IL2RB, P2RX3, PLG, HAVCR2, ITGB2, DDR1, TF, ERVFRD-1, SRC, NCR3LG1, CORIN, TRIM33, CDH1, CDH3, SELL, STAT3, FGFR1, IL33R, GPNMB, LRP5, CD3D,
DSG3, ICAM1, RXFP1, EFNB2, MET, TSHR, CD226, PTPRS, CDH17, ADAM10, ACE2, ANGPT1, KIT, CXCL16, ADAM15, BSG, APP, SDC4, MMP2, HBEGF, FCGR2A, GP6, CD74, PTK7, TLR4,
NCAM2, F7, NRDC, ANGPT2, AGER, PTPRM, PMEL, MMP14, FCAR, ANTXR2, PPIA, ITGAV, BST2, THBS2, NOTCH1, GABBR2
